Kinase: IGF1R (insulin like growth factor 1 receptor)
Organism: Homo sapiens
Source: PTMsigDB
Category: kinase substrate sites curated by PhosphoSitePlus

Substrates and sites (9):
- ANXA2 (annexin A2): Y24
- ESR1 (estrogen receptor 1): Y219
- IGF1R (insulin like growth factor 1 receptor): Y1161; Y1281; S982; Y980; Y1165; Y1280; Y1166
- IRS1 (insulin receptor substrate 1): Y989; Y632; Y941; Y662; Y896; Y1179; Y732
- P68431: Y41
- PCNA (proliferating cell nuclear antigen): Y250; Y60; Y133
- PDPK1 (3-phosphoinositide dependent protein kinase 1): Y376; Y373
- PTH1R (parathyroid hormone 1 receptor): Y494
- SIRPA (signal regulatory protein alpha): Y470; Y496
